# PMC8724844-bt-30-1-98-supple2.xlsx-Hallmark pathways-NR4A3 NR4A3

Organism: Homo sapiens
Source: Enrichr library Rummagene transcription factors
Set type: gene sets mined from supplementary tables of open-access papers
Resource: https://rummagene.com/

Genes (43):
ABCA6, ACOT1, ACOT2, BMPR1B, CASP1, CD9, CMKLR1, COL3A1, CTNNA1, CXCL1, CXCL2, CXCL3, DST, EPSTI1, F3, FAS, H1-0, H2AX, HRAS, HSD11B1, IFNGR1, IL4R, LRPPRC, ME2, MLLT10,
NDUFV2, PDGFB, PRKCB, RFC4, RPS3, RTP4, SERPINE1, SLC29A2, SLC7A5, SOCS1, SRP19, STAG1, STX5, TATDN2, TGFBRAP1, TIMP3, TPI1, UGCG

Study: PMC8724844
